NADP binding
Danio rerio, Gene Ontology annotations

Binding to nicotinamide-adenine dinucleotide phosphate, a coenzyme involved in many redox and biosynthetic reactions; binding may be to either the oxidized form, NADP+, or the reduced form, NADPH.

Identifier: GO:0050661
Synonyms: nicotinamide adenine dinucleotide phosphate binding
Parent terms: is a adenyl nucleotide binding
Child terms with annotated genes: NADPH binding (1)
Aspect: molecular function
Evidence codes: IBA biological aspect of ancestor; IEA electronic annotation; ISS sequence or structural similarity

Genes annotated directly (4):
- dhcr7 (7-dehydrocholesterol reductase): enables, ISS
- dpydb (dihydropyrimidine dehydrogenase b): enables, IBA
- pgd (phosphogluconate dehydrogenase): enables, IEA; IBA
- zgc:153031 (zgc:153031): enables, IEA; IBA

Genes annotated directly: enables, IEA (13):
- aspdh (aspartate dehydrogenase domain containing)
- g6pd (glucose-6-phosphate dehydrogenase)
- gapdh (glyceraldehyde-3-phosphate dehydrogenase)
- gapdhs (glyceraldehyde-3-phosphate dehydrogenase, spermatogenic)
- glyr1 (glyoxylate reductase 1 homolog (Arabidopsis))
- gsr (glutathione-disulfide reductase)
- h6pd (hexose-6-phosphate dehydrogenase/glucose 1-dehydrogenase)
- hmgcra (3-hydroxy-3-methylglutaryl-CoA reductase a)
- hmgcrb (3-hydroxy-3-methylglutaryl-CoA reductase b)
- ndor1 (NADPH dependent diflavin oxidoreductase 1)
- nos1 (nitric oxide synthase 1 (neuronal))
- porb (P450 (cytochrome) oxidoreductase b)
- si:dkey-239i20.2 (si:dkey-239i20.2)

Further genes annotated to more specific terms (1):
cryz
